GO term: adenylate cyclase-activating dopamine receptor signaling pathway
Species: Canis lupus familiaris
Database: Gene Ontology annotations
Description: An adenylate cyclase-activating G protein-coupled receptor signaling pathway initiated by dopamine binding to its receptor, and ending with the regulation of a downstream cellular process.
Identifier: GO:0007191
Synonyms: dopamine receptor, adenylate cyclase activating pathway; dopamine receptor, adenylyl cyclase activating pathway
Parent terms: is a adenylate cyclase-activating G protein-coupled receptor signaling pathway; is a G protein-coupled dopamine receptor signaling pathway
Aspect: biological process
Evidence codes: IBA biological aspect of ancestor; IEA electronic annotation

Genes annotated directly (2):
- DRD1 (dopamine receptor D1): involved in, IBA; IEA
- GNAS (GNAS complex locus): involved in, IBA; IEA

Genes annotated directly: involved in, IEA (4):
- ADCY6 (adenylate cyclase 6)
- DRD3 (dopamine receptor D3)
- DRD5 (dopamine receptor D5)
- GNAL (G protein subunit alpha L)
